# trabecula carnea hypoplasia

Organism: Mus musculus
Source: Mouse Genome Informatics, Mammalian Phenotype annotations of single-gene genotypes

decrease in the number of normal cells in normal arrangement in the supporting bundles of muscular fibers lining the walls of the ventricles of the heart, typically resulting in decreased size

Genes whose perturbation gives this phenotype (46):
- Ankrd17 (ankyrin repeat domain 17): Ankrd17<tm1.1Yty>/Ankrd17<tm1.1Yty> PMID:19619540
- Bmp10 (bone morphogenetic protein 10): Bmp10<tm1Shou>/Bmp10<tm1Shou> PMID:15073151
- Calr (calreticulin): Calr<tm1Star>/Calr<tm1Star> PMID:10739657; Calr<tm1Mlk>/Calr<tm1Mlk> PMID:10085286
- Csnk2a1 (casein kinase 2, alpha 1 polypeptide): Csnk2a1<tm1Dcs>/Csnk2a1<tm1Dcs> PMID:17954558
- Dll4 (delta like canonical Notch ligand 4): Dll4<tm1Jrt>/Dll4<tm1Jrt> PMID:15466159
- Fadd (Fas associated via death domain): Fadd<tm1Mak>/Fadd<tm1Mak> PMID:9506948
- Fgf16 (fibroblast growth factor 16): Fgf16<tm1Paca>/Y PMID:18565327
- Foxh1 (forkhead box H1): Foxh1<tm1Jlw>/Foxh1<tm1Jlw> PMID:15363409
- Grk2 (G protein-coupled receptor kinase 2): Grk2<tm1Mca>/Grk2<tm1Mca> PMID:8917529
- Gys1 (glycogen synthase 1, muscle): Gys1<Gt(OST33395)Lex>/Gys1<Gt(OST33395)Lex> PMID:15282316
- Itgav (integrin alpha V): Itgav<tm1Hyn>/Itgav<tm1Hyn> PMID:9827803
- Jarid2 (jumonji and AT-rich interaction domain containing 2): Jarid2<Gt(ROSA)1Gel>/Jarid2<Gt(ROSA)1Gel> PMID:10807864
- Jup (junction plakoglobin): Jup<tm1Kem>/Jup<tm1Kem> PMID:8954745
- Lats2 (large tumor suppressor 2): Lats2<tm1Raz>/Lats2<tm1Raz> PMID:15343267
- Map3k3 (mitogen-activated protein kinase kinase kinase 3): Map3k3<tm1Bisu>/Map3k3<tm1Bisu> PMID:10700190
- Mapk7 (mitogen-activated protein kinase 7): Mapk7<tm1Kda>/Mapk7<tm1Kda> PMID:12093914; Mapk7<tm1Wnt>/Mapk7<tm1Wnt> PMID:12221099
- Mecom (MDS1 and EVI1 complex locus): Mecom<tm1Mmor>/Mecom<tm1Mmor> PMID:9256345
- Med1 (mediator complex subunit 1): Med1<tm1Rgr>/Med1<tm1Rgr> PMID:10882104; Med1<tm1Jkr>/Med1<tm1Jkr> PMID:11724781; Med1<tm1Mpk>/Med1<tm1Mpk> PMID:14500757; 1 more
- Med24 (mediator complex subunit 24): Med24<tm1Rgr>/Med24<tm1Rgr> PMID:12093747
- Mef2c (myocyte enhancer factor 2C): Mef2c<tm1Eno>/Mef2c<tm1Eno> PMID:9162005
- Megf8 (multiple EGF-like-domains 8): Megf8<hlb611>/Megf8<hlb611> PMID:18043505
- Men1 (multiple endocrine neoplasia 1): Men1<tm1Zqw>/Men1<tm1Zqw> PMID:12782272
- Mospd3 (motile sperm domain containing 3): Mospd3<Gt(PT1-ATG)124Wrst>/Mospd3<Gt(PT1-ATG)124Wrst> PMID:15533722
- Mycn (Mycn proto-oncogene, bHLH transcription factor): Mycn<tm1Fwa>/Mycn<tm1Fwa> PMID:1459450; Mycn<tm1Knd>/Mycn<tm1Knd> PMID:8404543
- Myl7 (myosin, light polypeptide 7, regulatory): Myl7<tm1(cre)Krc>/Myl7<tm1(cre)Krc> PMID:14573518
- Ncoa6 (nuclear receptor coactivator 6): Ncoa6<tm1Pera>/Ncoa6<tm1Pera> PMID:12556486; Ncoa6<tm1Jxu>/Ncoa6<tm1Jxu> PMID:12368298; Ncoa6<tm1.1Jkr>/Ncoa6<tm1.1Jkr> PMID:12446700
- Nodal (nodal growth differentiation factor): Nodal<TgR(MPSVNeo)413.dRob>/Nodal<tm6Rob> PMID:15454269
- Notch1 (notch 1): Notch1<tm1Con>/Notch1<tm1Con> PMID:17336907
- Nrg1 (neuregulin 1): Nrg1<tm1Cbm>/Nrg1<tm1Cbm> PMID:7477375; Nrg1<tm1Leth>/Nrg1<tm1Leth> PMID:8643489; Nrg1<tm1Zhou>/Nrg1<tm1Zhou> PMID:9789034; 1 more
- Pdlim3 (PDZ and LIM domain 3): Pdlim3<tm1Krc>/Pdlim3<tm1Krc> PMID:11329061
- Pkp2 (plakophilin 2): Pkp2<tm1Wbm>/Pkp2<tm1Wbm> PMID:15479741
- Rbp4 (retinol binding protein 4, plasma): Rbp4<tm1Gott>/Rbp4<tm1Gott> PMID:12663486
- Rbpj (recombination signal binding protein for immunoglobulin kappa J region): Rbpj<tm1Kyo>/Rbpj<tm1Kyo> PMID:17336907
- Rxra (retinoid X receptor alpha): Rxra<tm1Rev>/Rxra<tm1Rev> PMID:7926783
- Shc1 (src homology 2 domain-containing transforming protein C1): Shc1<tm1Paw>/Shc1<tm1Paw> PMID:10809671
- Slc8a1 (solute carrier family 8 (sodium/calcium exchanger), member 1): Slc8a1<tm1Hssh>/Slc8a1<tm1Hssh> PMID:11211878
- Smyd1 (SET and MYND domain containing 1): Smyd1<tm1Dsr>/Smyd1<tm1Dsr> PMID:11923873
- Tead1 (TEA domain family member 1): Tead1<Gt(ROSA5)Sor>/Tead1<Gt(ROSA5)Sor> PMID:7958896
- Tgfb2 (transforming growth factor, beta 2): Tgfb2<tm1Doe>/Tgfb2<tm1Doe> PMID:9217007
- Tgfbr3 (transforming growth factor, beta receptor III): Tgfbr3<tm1Stv>/Tgfbr3<tm1Stv> PMID:12773577
- Ttn (titin): Ttn<shru>/Ttn<shru> PMID:15136139
- Txnrd2 (thioredoxin reductase 2): Txnrd2<tm1.1Marc>/Txnrd2<tm1.1Marc> PMID:15485910
- Ubp1 (upstream binding protein 1): Ubp1<tm1Jmc>/Ubp1<tm1Jmc> PMID:15282311
- Wasf2 (WASP family, member 2): Wasf2<tm1Tta>/Wasf2<tm1Tta> PMID:12879075
- Wnk1 (WNK lysine deficient protein kinase 1): Wnk1<Gt(OST38262)Lex>/Wnk1<Gt(OST38262)Lex> PMID:19644017
- Zfp36l1 (zinc finger protein 36, C3H type-like 1): Zfp36l1<tm1Seb>/Zfp36l1<tm1Seb> PMID:17013884

Identifier: MP:0000295
Synonyms: hypoplastic trabecula carnea; poorly developed trabecula carnea; poorly developed ventricular trabeculae
Parent terms: is a abnormal trabecula carnea morphology; is a ventricle myocardium hypoplasia; is a myocardial trabeculae hypoplasia
